microRNA set: positive regulation of protein-containing complex disassembly (GO:0043243)
Species: Rattus norvegicus
Database: miEAA, GO Annotations indirect mature

microRNAs (3):
rno-miR-145-5p, rno-miR-320-3p, rno-miR-378a-3p
